Eriocheir sinensis: curated Gene Ontology annotations
Source: UniProt-GOA
Evidence codes: ISS sequence or structural similarity

arginine kinase activity (molecular function, GO:0004054)
- Q9NH48 (Arginine kinase): enables, ISS

protein homodimerization activity (molecular function, GO:0042803)
- A4URH3 (Tropomyosin): enables, ISS

regulation of muscle contraction (biological process, GO:0006937)
- A4URH3: involved in, ISS
